Gene set: PAX8
Species: Homo sapiens
Database: Harmonizome dataset JASPAR Predicted Human Transcription Factor Targets 2025
Description: paired box 8. This gene encodes a member of the paired box (PAX) family of transcription factors. Members of this gene family typically encode proteins that contain a paired box domain, an octapeptide, and a paired-type homeodomain. This nuclear protein is involved in thyroid follicular cell development and expression of thyroid-specific genes. Mutations in this gene have been associated with thyroid dysgenesis, thyroid follicular carcinomas and atypical follicular thyroid adenomas. Alternatively spliced transcript variants encoding different isoforms have been described. [provided by RefSeq, Mar 2010] (NCBI Entrez Gene Database, 7849)
Link: https://ncbi.nlm.nih.gov/gene/7849
Set type: transcription factor
Association: target gene-transcription factor associations predicted using known transcription factor binding site motifs
Measurement: association by computational motif search

Genes (2500):
H4C15, FAM174C, SLC39A13-AS1, HECA, GYG2, H3C13, EIF4E3, POLR3H, CHD6, TRIM6-TRIM34, TXN2, RGPD3, ASMTL, RAB11FIP3, HUS1, PHC2, RNF103-CHMP3, SDF4, LRP11, H2BC4, NPIPA2, USP48, DPYSL3, RBKS, DUSP8,
TBC1D3, TBC1D3B, TBC1D3I, ZNF555, GDNF, SUMO2, DUT-AS1, CFAP410, GAD2, SGO2, CDKL1, BLACAT1, UBE3C, H2AC11, FREM3, KLF13, TPGS1, NPIPA8, ENTHD1, PLD6, RAB1B, RELB, CSTB, CSGALNACT1, UGGT2,
SIK3, ADAMTS17, ATRIP, LGALS9C, SLC25A37, UBAP2, H3C7, RTL8C, SLC29A3, KIF24, NUDT2, VPS39, PMVK, FAM78A, TMEM223, CCNI, MED26, VDR, SERINC5, SLC25A34, NXN, PAH, IRF6, H3-5, TBC1D3L,
NHLRC1, NANS, RAB8A, PPP1R9B, TBC1D3G, SLC25A23, SEPTIN1, YTHDF1, QSOX2, KARS1, TGFBRAP1, UQCR11, GSAP, ANKRD30BL, RBAK-RBAKDN, CCDC166, LLGL1, SP4, MSLN, DDAH2, CDH17, PLIN4, DYNC2I2, RHOA, TCTA,
RPL32, LAMP1, CERS1, RFX1, CLTCL1, SNTB1, WDR37, LRIF1, SLC25A33, DUSP12, TRAPPC2, OFD1, ABL1, INKA1, ISG15, MC1R, COLEC11, ABCC4, CCDC142, EVI5L, ZFP82, SFSWAP, PADI2, TCF24, ZBED1,
HMGN1, TMEM147, C1QL1, DPEP3, RPS27L, CTDP1, OXNAD1, OBSCN, PFN3, PITHD1, RFC4, TRAPPC2L, MPP3, PHLPP1, MAN2C1, CORIN, RWDD3, USP29, LDLR, PROC, DIAPH1, NT5C2, BORA, ANAPC2, ALOXE3,
ING3, CRTC2, EIF3M, MYO1E, RRP1B, FOXL2, MED15, MRPS5, TIMM22, NOTCH2NLB, DPH3, STAT5B, MXRA8, KCNH8, ANKS3, DNAAF8, PLK5, SAMD12, DGCR6L, NPC1L1, ZNF891, ZNF10, PDE4A, CEP57L1, ZNF500,
EIF4ENIF1, WASHC2A, WASHC2C, POLGARF, NUP43, GPAA1, SIMC1, CSNK2A2, DUOXA2, PAIP1, TFG, FRAT2, FOXI2, AKT2, VWDE, ATP5IF1, CHCT1, ZSCAN1, SLC25A51, LMAN2, WDR6, SBK3, ZNF19, RNF130, FAM171A2,
PRICKLE1, FREY1, STARD5, CAMKK2, GALNT18, TNFRSF4, MINK1, NPAS2, ZNF592, NLRP2B, CREBRF, DSC3, PDCD6, WDR27, SND1, HSBP1, TENT4A, KIAA0825, STIMATE, STIMATE-MUSTN1, TMTC2, ABAT, YIPF7, MCF2L2, RPH3AL,
CHADL, ZNF273, EN2, NTSR1, ABLIM2, TLN2, ZNF385B, MVD, KHK, TRAP1, RNF157, SLC38A2, BOLA2B, AK7, LRRC42, PPP4R2, LCORL, CALR, CAMK2B, CD47, TSSC4, PRKRIP1, WDR45, RPRM, ATXN2L,
DDX56, NUDT19, ARL17B, NUAK2, NAA11, TRMT61B, TRIO, LYSMD2, TMOD2, PDF, H2AC19, RRP7A, LYRM4, PIKFYVE, ZFAND5, TSPAN7, PSTPIP2, KIF27, TRANK1, SHOX, RTL6, DYNLT2B, GRK5, KLHL26, CCSAP,
YBEY, MCM3AP, KCNG3, SYNJ2, ANKRD17, STKLD1, XKR9, LACTB2, PDE7A, GJA3, S1PR4, ZNF511, PPP1R27, ASXL3, ANKLE2, ZNF607, KDELR2, RBFA, IBA57, SETD6, GTPBP3, ANO8, TFF1, KCNQ4, PTTG1IP,
WDFY4, EML4, P2RY8, GOLGA6L6, GOLGA6L1, GOLGA6L24, GOLGA6L26, BCL9L, RAB40B, CITED4, NELFCD, TRABD2B, CC2D1A, PHYKPL, NRP1, HIBCH, DMTF1, WASF1, CDC40, TACC3, VPS16, UBE2J2, PTS, SPRED3, GGN,
NPM3, BICRA, TMEM259, WDSUB1, SH2D3A, GRID1, MAP4K2, SLC4A11, CAPN15, ASAP3, ADAM8, USP33, KMT5B, NIT1, PFDN2, PSORS1C2, PEMT, DUSP11, FKBP1A, PDLIM2, CSNK1G2, ZNF260, RNF208, MAGT1, GTF3C1,
KATNIP, PTPRN, FOXO3, TONSL, PDZD7, CHTF18, CXXC1, OOEP, PRR20G, PDCL2, TEPSIN, ZMYND19, CALY, SLC38A8, TMED7-TICAM2, OPN1MW3, CALM3, SLC25A36, RNF20, HES4, MED27, NSUN5, MIEF2, GOLGA3, RNF149,
PAGE1, CHMP2A, NUDT7, DYRK4, LRIG1, GALNT11, TGM2, TTC17, ANAPC7, IQSEC2, UTY, RTEL1, STMN3, DNAJC22, TAC4, FOXRED1, SRPRA, FAM169A, CRKL, SERPINB5, TUBB4A, MTHFD2, LAPTM4A, UBE2N, CKAP5,
GARIN5A, TMEM11, NUP153, CEP152, ABLIM3, STOX1, SNTN, GNPDA1, COQ7, ETV3, ALDH18A1, SULT1A1, ELOVL1, TNFSF14, CEMP1, RNASE7, ERCC1, F7, EHD4, TMEM42, EGLN2, MARCHF4, ABCA2, CDK5R1, IRAK1,
ADRA2A, DNAAF2, KCTD12, OR2T34, MTCH1, RUMY1, ZNF780B, KBTBD6, TNRC6B, PTPN11, RPL6, CLSTN1, PXMP4, VGLL3, GSTA4, ARRB2, RPL36, COX4I2, PUM1, PSME3, MYH7B, PRNP, GXYLT1, FAM220A, SMIM10L3,
UBXN2B, FGF4, KCNG1, BSDC1, PTGER3, MAP3K8, SLC1A6, GRK6, FGF22, LRPAP1, LHX9, ENTPD5, BBOF1, VAC14, TRIM69, ANKRD18A, MAN1B1, UMAD1, ACACA, TADA2A, DEDD, PSTK, GPR101, CHAMP1, TIGD5,
COMP, LOXL2, HSF1, BOP1, VWA3A, FAM236C, TMEM151A, SUPT3H, INHA, GUCY2C, CNBD2, FNIP1, LRRC26, LENG8, PTCH1, CC2D1B, LYPD3, STX2, HVCN1, JMJD4, GRID2, COL25A1, GPANK1, PLA2G4F, SPMIP10,
CTR9, ATOSA, SBDS, CRACD, MTSS2, ELOF1, SLC6A16, MIER1, DNAI4, IDH1, SLTM, SSTR5, NDUFAB1, DHX34, GPCPD1, POT1, CEP95, HCFC1R1, HLF, HFM1, FOXL2NB, ARSD, NIPSNAP3A, TTPA, LRRC37A2,
MCOLN1, ACTR8, ANKS6, MFSD6L, ZNF165, EOLA2, BMERB1, ZNF280B, WDFY2, NME6, CUEDC1, RTBDN, GCDH, MIA3, TMEM38A, PRDM6, H2BW1, FGF6, ZFP36, PRAMEF33, LTB4R, CIDEB, SESN1, DUOX2, C2CD5,
PACSIN1, SBNO2, CUL9, SACK1H, HAMP, TOP2A, ANPEP, ATP7B, AQP12B, POPDC2, AEBP1, ATP5MGL, CTNND1, DIPK1A, TLR9, NR6A1, SBSN, RNF227, TRRAP, ADGRG4, URB1, ALG6, TEX30, DENND3, IGSF9B,
SHROOM1, EIF4G1, TMEM25, RPL23A, SCT, LTO1, IL31, DPH6, SPAG4, DBNDD1, DRC4, TAF11L7, TAF11L8, IFFO2, GK, CD320, IDI1, CENPS-CORT, TRIM47, CD302, TMEM126A, MTHFD1L, SPI1, IL1RAPL2, SLC29A4,
CCNA1, MRPL13, WIZ, KMT2C, CCN2, ZNF181, IKZF4, IRX1, FBF1, MAU2, VDAC2, BCAR3, MYLK2, UFSP2, CFAP96, VOPP1, GTF2A1, PXDN, AASS, KBTBD8, QKI, LZTS3, ARMC9, NIM1K, RABL6,
PHF20L1, COBL, TPTE2, POFUT4, RUVBL1, FEM1C, PRR5L, DDX24, IFI27L1, DRC11L, KPNA5, RFT1, ZNF813, ISM2, ATG4C, UBALD1, COX10, CGB1, ZNF250, ZNF606-AS1, SPAG11B, IQCF6, RAD23A, NUDT3, ERLIN1,
GOLGA8B, HOXD1, COLEC12, ZBTB21, TCF23, LONRF2, PLPP5, GRM8, IRF5, TRIM63, TMEM54, CPQ, ELOVL3, SPPL3, ACHE, ZNF681, RETREG1, HNRNPF, MB21D2, EPHB2, ITSN1, RPAP3, ZNF799, ZNF443, IGFBP2,
SON, VGLL4, NDUFA1, ZNF704, THAP7, TP53BP2, ASB7, RSL24D1, NEK5, TNNI2, DST, FOXA3, PPDPF, SLC23A1, TZMP1, TWIST2, SUV39H2, PKD2L1, SCO2, MBD5, MPV17L2, RPL9, MND1, ACD, HJURP,
NBPF10, MFGE8, SFT2D2, POC1A, CLCN6, MTHFR, TNFRSF10D, DIMT1, CBFA2T2, KIF17, PTGER1, TMEM205, LYL1, ELK4, HOXA4, SPESP1, CARM1, PRMT9, CHCHD3, CCDC107, DEPDC1B, PIGG, ZNF721, MTMR7, HEATR5A,
AK1, MAGI3, EPX, STX1A, SP5, TRMT61A, KXD1, HP1BP3, RPS23, USP43, DCPS, ST20-MTHFS, FAM131C, PLEKHH3, SLC25A22, PCYT2, HIPK4, PHOSPHO1, PPP1R14C, VRK1, NR4A2, LMBR1, PHF12, RNASEH1, LY6G6F,
SRRM2, ZNF728, TBCK, CHGB, MAB21L1, SPG11, TEKT4, FOXE1, CDKN3, BCS1L, CDC42BPG, MZT1, FAM168A, NMNAT3, CCDC22, DNAH14, NRARP, NPC1, FAM107B, DCTD, PTGES, USP9Y, TSPAN1, LAMP3, HARBI1,
ANTKMT, BANF1, EIF1AD, IRS2, SULT6B1, NANP, PPTC7, PDPR, GLTP, PEBP4, ZNF451, GFOD1, PPP1R3F, IGDCC3, TICAM1, THAP8, WDR62, LAMP2, SGF29, SRSF11, LRRC40, SET, LARP4B, IAH1, FLNA,
RASL10A, SPDYE4, MLF1, ENC1, MASP2, SETX, MUC6, RIOX2, SS18, MCU, KIF9, ECHS1, VCP, HOXD8, FANCD2, ADAM10, FARS2, PROSER1, NHLRC3, RBMY1J, KRTAP2-3, THEM6, TALDO1, SEZ6, RNF39,
ITGA8, HNRNPH3, UXS1, FHAD1, MSMO1, AVPR1A, ZER1, HOXD12, SCX, INVS, ERP44, PRIM1, NUDCD1, ENY2, IRGQ, TUBA1B, MUC21, PAX8, KLK9, PTK6, ANKRD10, CRYBB3, STIL, GAA, RHOXF2,
MZT2B, CDIP1, NPRL2, CYB561D2, NME3, CNKSR3, NPAS4, TMEM240, IKZF1, TMEM60, MTERF3, REXO4, GOLGA8G, SNRPD2, PGAM5, PNMA1, MBOAT1, TMEM116, STK4, PCDHB8, ZCCHC14, XPO4, MIURF, SLIT3, IER2,
STX10, PLPP1, HPS4, DNTTIP2, MRPS7, IFT25, GATD1, VPS9D1, ZP4, F8A3, EEA1, CDPF1, DCLRE1C, FTH1, HECTD1, BRMS1L, SLC12A8, KREMEN2, CEBPB, DOK5, DPRX, CTU1, SLC5A3, MPC1L, SLC35F1,
LKAAEAR1, IFT38, PCBP4, GALNTL6, ST6GALNAC2, HAT1, CRBN, ADO, DHX58, ZNF511-PRAP1, ZFYVE16, RNF141, RPLP0, NEUROG3, KRT17, HSPB7, TERT, BAZ1B, DGCR8, ZNF763, GBX2, UTP15, ANKRA2, ZXDC, MIDN,
SSU72, PHYHIPL, MRPS24, USP9X, ELFN2, WDFY3, ARMCX5-GPRASP2, ODAD3, DOK7, ADAD2, SDC3, RUBCNL, TBCB, NFRKB, GLRX2, SYNJ1, PRSS54, GINS3, TCP11L1, TDRD3, SAFB, ZNHIT2, STX6, NXT1, MAPK8,
ADCK5, INPP5E, TENT5C, MYL5, LOC100288966, RHOT2, ZNF329, KIAA2013, NADK2, ISL2, PPP1R7, MDM2, SORL1, CRY1, FLVCR1, GPR135, TBX2, SFTPA2, GLS2, DDX41, INTS12, PLK2, SDSL, HROB, ZDHHC17,
SIRPB2, CGB2, TAF4B, DCAF4L2, MZB1, CCDC57, BPIFB2, CHMP5, HNRNPA3, MRPL34, POLE3, MAP7D2, PON2, SSTR3, DSCC1, PPM1K, XKR8, OSGIN2, NARS2, POM121, TRAPPC1, CNTROB, C1QTNF12, ZNF699, TRIM25,
ZNF236, HTR7, LITAFD, CMTR1, ELL, PHF3, CES3, STAC2, MRFAP1L2, CCDC144A, MINDY3, ITGB8, NSMF, MUC16, TRA2B, PAX3, TRIM28, DPP9, CCDC194, EIF6, LONP1, SLC25A2, EFHD2, MCTS1, HGS,
MUSK, PIK3CB, ACTL7B, ADCY8, SYDE2, NEXMIF, ILKAP, SPTLC2, HYI, SLC7A14, PGAM4, OR4N4, OR4N4C, LRRC23, WNK1, PTCHD3, TBXT, NFIX, CXXC5, PPP4R1, RPS12, POTEF, APLF, CYTH3, CCP110,
MLLT1, RADIL, RIPOR2, GSK3B, MED29, UPF1, SREBF1, H3-4, UBE2L3, CTPS1, RNF175, SYNCRIP, UBE2R2, AZIN2, DNM2, EPHA2, TMEM208, RELA, IL17F, EYA4, MRPS2, ALDH1A2, FBN3, FANCF, TMEM248,
SFRP1, ZBTB25, ZNF219, ZHX3, ANKRD12, PUS7L, SOCS4, ARF4, PPFIA2, ADAM15, TATDN2, VCY, ARIH2, ZNF337, TMEM230, ZNF606, SLC6A4, RIOX1, WNT10A, ZNF846, NTRK3, CDK9, LONRF1, ZNF655, ZBED8L,
PPP1R3D, NCAPH2, SLC20A1, CIMAP1D, NSFL1C, RAB40C, CCDC24, FRAT1, TEAD1, PLA2G2C, FBXL13, BBS7, JMJD8, ABI3, ARHGDIA, TMEM233, KYAT1, MCTS2, SPATA32, FXN, LEFTY1, SFRP5, TBC1D12, BRME1, QRFPR,
PAPSS1, CHMP4B, NRG3, USP44, ZDHHC1, OPHN1, YTHDC1, SLC6A7, COXFA4, KLF14, NDUFA13, TSSK6, CCNL2, HACL2, MED28, CENPVL1, YDJC, NAA40, PIK3R2, ZRSR2, SPTBN4, MORC1, TMEM207, MAP6D1, LSM10,
PYDC1, PPARA, PER3, TTC3, PIGP, SNAP47, CASTOR1, ZNF25, TRIM65, FASTKD4, S100A6, CD58, LMLN, SARAF, DRC9, DYNLRB1, ANKRD52, MOGS, TGM6, EXOC3L1, CHST14, RNLS, HSPE1-MOB4, UBE4B, RIMS2,
PPP1R35, GPX1, ESPNL, FBXL7, NIP7, MAP10, EIF4A3, UBQLN1, PSMC3, GTSE1, RBM15, COPZ2, PCYT1A, WDR43, FERMT1, PTPN23, BGN, TIGD2, FAM13A, CHRNA3, TCEAL6, PPIP5K1, IPO8, TTC9B, CTPS2,
RBM48, ERMARD, DYNLT2, EGFL7, SHCBP1L, USP13, THRSP, TCEANC, SURF4, GLIS1, MARCHF1, BEAN1, DHDDS, NDUFC2-KCTD14, NAAA, DGKE, PAGR1, ARHGEF38, RING1, ABHD17A, LILRA6, ASB6, FHDC1, ASXL2, PDIA3,
FAM237B, APBA1, SOBP, PSMG1, PRELID1, RAB24, MPV17, LYN, THNSL2, LRRN2, MEA1, ALPK1, TIFA, NPIPB12, CARD16, PARG, MRGPRX3, RPP14, HTD2, NPIPB11, DDX43, SLC4A1AP, SUPT7L, IQSEC3, SH2D4B,
EIF3I, HSF2, PKN2, RPUSD1, CPM, EN1, VCF2, ITIH5, USP2, MDH1B, FASTKD2, CLPX, GCSH, WDR33, RBM34, PLSCR3, FAM124A, CLDN7, PGAP4, DNAI7, DAPK1, NRP2, TSLIG3A, MAP3K2, PPARG,
ITM2C, EIF5B, KPNA1, GMPPB, CS, HRAS, THSD7B, GALP, CSPG4, SLC25A21, GTPBP6, TEX11, APOC4, ABCC8, UPP2, PLAU, BCL7B, C1QTNF9B, KIF26B, TNFAIP1, IFT20, RAET1E, LATS2, FNDC3A, RPAP1,
MAML3, OR52D1, SPDEF, NUDT8, ANXA2, ACSM2A, ZNF766, OTUD7A, DDX19B, AARS1, CXCL17, RAB38, EYA2, SKIDA1, ADAMTS19, GPRC5B, NPPA, AFF4, ACP5, MRPL40, GOLGA6L22, JOSD1, FBXO21, ZFAND4, KCNK16,
CTRC, DOCK9, TLX3, ZNF567, LMTK2, LTN1, ZNF57, CARS1, LTF, SLC25A39, ROCK2, KRTAP11-1, SLC30A1, FLII, KLF10, PSMD9, HTR1F, ZNF837, CEP131, HSD17B7, THRB, CDCP2, KBTBD7, PCSK6, ZNF217,
FAH, HS3ST6, RPLP1, MRPL39, EGLN1, PITPNA, ANKRD60, COPS8, KHSRP, NPR2, CBR4, SLC37A2, RPA4, ALX3, CAPN13, ELAPOR2, RBM42, RNASE10, MAPRE1, SCRG1, LRP8, PDZRN3, PIGN, RELCH, ZBTB48,
FGFRL1, SLC22A17, YME1L1, SIGLEC12, MLKL, MDH1, ATP2B1, ACR, GCFC2, NFIL3, NUFIP2, PSMD6, ZNF780A, SULF1, RAB27B, ANGPT4, SLC14A1, PKN1, PPIB, MSH6, TTF1, TTLL6, CDK20, RSPH3, CHCHD1,
SULT1A2, LNX1, VPS26C, GSN, PCDH10, ARHGAP20, MCCC2, GM2A, PRIMA1, STARD3NL, KIFC1, VPS37B, IMPDH2, ZNF772, SLC25A19, PROKR1, ADGRG3, OXCT1, SLC22A25, FOXO3B, ACAP3, EMC10, STUB1, ATP11A, REEP1,
MRPL51, PLCH2, RRM1, METTL26, AMIGO3, TPRN, COMMD8, PTGES3, PTPDC1, RASD1, RASGEF1B, EDEM1, APOF, ZC3H7A, PRH1, TAS2R14, NECTIN4, PTGDS, FLT3, DSPP, STT3A, PRKCA, IP6K3, COL9A3, HEXIM1,
TAF10, NIF3L1, RCAN1, CYTH1, PAX1, MTA2, GPR156, RPL27, ICAM4, RBM43, UBXN4, SOX17, NMU, OBI1, LCA5, HHATL, RAB30, CASTOR2, PSMD11, GC, BSCL2, FN1, PCDHGA2, DCAF5, DENND6A,
DSN1, EIF3E, EMC2, BAD, FOXJ3, SNRNP200, RNF223, ASCL2, SLC25A12, METAP1D, GPR146, ACAD8, UBR2, RNF135, ARHGAP32, TVP23C-CDRT4, RNF10, MRPS26, CYYR1, RGS5, LIN54, SPINK4, TGFBI, COG3, NUSAP1,
ARL6IP6, CREBZF, NSMCE3, STAT3, GOSR2, DUS3L, CDYL, AMZ1, UBA52, ZFP2, IRAG2, SAMD11, PFN2, MS4A15, POU5F1, PABPC1, PARP11, TRIM16, RABL2B, OR3A2, ASPSCR1, CASP3, NSUN3, DHFR2, B4GALT2,
POLR1B, LHX6, TRIM15, GMPR, GLT8D2, HCFC2, DLL4, BCL2L1, RAD50, PET117, DLX2, CDHR5, ATP8A1, APRT, CYP51A1, OR2C1, AASDH, TUBA3E, AMY1C, GFAP, SLC25A52, AKR7A3, DNM1, TRIM26, NAIP,
NTMT1, PLA2G10, CCNT1, PPM1J, VPS26B, HACD1, EVA1B, PPP2R5A, H2AX, SOX10, MPZL1, ZNF256, RUNX1T1, ANKMY1, PCMT1, P2RX6, ACADL, ZNG1B, ZNF593OS, ZNF709, FAM181B, GAPVD1, DELE1, SNAP29, PI4KA,
FHIP2B, CLIP1, SLCO1B3-SLCO1B7, PPIL6, AIF1L, POMZP3, RASSF2, CNTNAP3, ADAM17, SKA3, MRPL57, KLF4, DUSP13B, DUSP13A, TRADD, CDC5L, ULK1, TLR5, SPIRE1, SLC25A11, PLCXD2, C1R, SCGB1C2, TSC22D2, GSTT4,
ITPK1, RRBP1, ADAM12, PPP2R5C, ACTR10, SLC9A9, VSX1, INSL3, ATP11B, DNAJB2, DNAH9, PIK3R5, MROH5, UQCC4, PDCD4, ERICH4, ZKSCAN2, FMO3, FBXO5, AURKAIP1, ST8SIA6, WDR81, CLCN7, CDK2AP2, PWWP2B,
CTC1, RCAN3, PHF10, CDK13, SIGLEC14, SIGLEC5, RASEF, PRAME, SVIL, ZC3H12B, ANXA8L1, ZC4H2, COG5, AVIL, FBXW5, CLDN11, CELF6, RNGTT, ANKRD42-DT, PI3, SORCS3, BEND6, NME4, C1QTNF5, RNF111,
UNC80, PON1, FAM246B, TSPAN18, NFKB1, LRMDA, NXF1, CNOT6, CENPW, PABPC4, PIGO, TREH, MYF5, NBPF15, PCCB, WFDC13, RTCA, EPHA4, CLBA1, LCP2, LDHAL6B, SUPV3L1, RAD51C, RAB11FIP5, LINS1,
MEI1, FBXO6, SPEM1, COPE, ZNF570, MYZAP, ZNF302, SCGB2B2, ATP5F1E, HNRNPAB, PARD6A, MICALL2, HPN, AQP6, ETHE1, ASGR1, TRIM41, COMMD7, ZNF821, ACOX1, ZFP37, ZNF627, MAF1, PRP4K, EFCC1,
GALNS, PPP2R3B, MTNR1A, TTC4, MRPS23, CDH2, WDR91, IER3IP1, KMO, MFSD6, USP18, CRYBG2, SLF1, COQ6, CHST6, BNIP3, ITPR1, TMEM243, RFESD, ZNF367, SAXO3, P2RX4, NDUFC1, SLC5A6, SERBP1,
IARS1, PAICS, CROCC, PKMYT1, BUB3, NUPR2, CORO2A, EDN3, CSHL1, RABEPK, MRPL37, SLC22A15, DNAAF9, BTBD18, NSMCE1, CBARP, NAT14, PPIL3, ZNF829, ZNF568, BPY2B, BPY2, GPR151, EIF5AL1, IL20RA,
ZCCHC13, BORCS5, NEDD8, NEDD8-MDP1, SMYD3, AJUBA, ERP29, STYXL1, SLC30A4, KIR3DL1, COTL1, TAS2R1, SNX14, ERICH1, PEX12, BBS1, BOLA1, H2AC21, BRD1, FAM177A1, AP3M1, CRYBA2, RABGGTA, ADISSP, CLEC14A,
ZNF707, KRTAP22-1, KLLN, MLDHR, NADK, ZNF12, LYRM1, CD22, DNMBP, LRRC32, ABHD1, TMA7B, GDF9, XAB2, PET100, NOL6, LTBP3, CDK5RAP2, ELOVL2, CCDC174, VEZF1, UBE2G2, MPC1, HS3ST1, B9D2,
LAMC3, BICD1, EEF2, FLOT1, KLRG1, KLHL22, SLC35B3, ZNF280D, NRL, TCTN2, CLTC, HTRA3, DENND5B, ULBP3, SNX32, CD8A, ANKRD40, ARSK, SKIC3, SIKE1, EIF4G3, CDHR1, COASY, RTP3, SDHC,
ERN1, ARRDC4, SDE2, GOLGA6L25, LRRC38, EID2, AVPR1B, PRM2, HDAC9, E2F5, PRPF19, SLC25A29, ARL11, HRCT1, PPP1R3E, QRICH2, UBAC1, MIB2, TMEM131L, COPS2, GALK2, KCNE5, GDPD4, DNER, CPA5,
AKR1E2, PCBP1, CHCHD10, MMP11, RAPGEF1, CUL5, ZC3H12D, TMCO6, PRR18, EFHC2, SMARCAL1, TTC6, ZNF608, SAFB2, BAG2, LYST, ZNF324, PRSS3, TNFRSF10B, CIPC, DNMT1, S1PR2, RNF19B, B4GALT6, NDUFAF6,
SLC15A1, PNMA3, TUSC2, ZNF823, SLC25A16, UTP14A, CYP4F8, RNF32, SBK2, SLC26A5, FAM50A, GADD45GIP1, ATP13A1, CPT1A, NKIRAS1, ITGB1BP1, CPSF3, PRDM1, PHRF1, PTGR3, NBPF14, S100A9, A3GALT2, ZBED3, PYCR1,
DPP4, MORN5, NDUFA8, AGTPBP1, LRP1B, ZNF154, RCCD1, CEP55, KRTAP5-2, NMNAT2, TFAM, CPT2, PTPRT, RBSN, PGM2, TCEA1, RBM6, OAT, TACSTD2, PHTF2, SHISA3, MMAB, SHOX2, NDUFAF8, GABPB2,
CDC42SE1, TMED5, MCTP2, PUDP, KIAA0753, TXNDC17, KCNJ4, YIPF2, TIMM29, UBR7, GON7, ZNF783, HAPSTR1, GFER, NOXO1, TUBA4A, MX2, SLC5A1, BEX2, TBC1D14, SURF2, AFAP1L2, NTHL1, ANKS1A, FCRLB,
TAF11, KCNMA1, LHX4, LMCD1, ZFP30, SH3GL3, GSG1L, EFCAB12, FMNL3, CASC3, CPZ, VPS18, KLHL33, ZAR1, ALOX5, TENT4B, SIRT6, ANKRD24, MTPN, MRPL55, MAD2L1, GJD4, FYN, LRCOL1, TRIM49D2,
B4GALNT3, ADCY5, PAPOLB, DCAF12, ZNF529, TNFRSF6B, INSRR, LSM12, FBH1, BTBD1, GOLGA6L7, TMEM171, NFKBIB, ALOX15B, R3HCC1, HPSE, MYCBPAP, ABHD12B, KIR2DS2, LTBR, TMEM115, CBX7, EIF4B, AGRP, ZNF473,
VRK3, TEX13B, NIPAL3, GTPBP8, KCNK6, ERO1A, PRR3, CEP83, ZC3H12C, SCGB1D1, CDKN2D, JAK3, DNPH1, H1-4, HERC3, PYURF, PIGY, PSAPL1, MAPRE2, E2F1, ZNF845, KCNC3, NFE2L1, KCNH2, PLBD2,
FAM236B, ZNF32, SYBU, CYP2D7, EPS15L1, CDKN2AIP, FLT1, NDUFS6, HERPUD1, GPR26, PHKB, GPER1, GCM2, DPP6, PTPN3, PALM2AKAP2, PIGA, DTWD1, FAM227B, HSD17B10, RBBP4, GABBR2, TTLL12, STAG2, THAP3,
PRMT2, ERH, SLC39A9, PCDHGA8, DDR2, EREG, CENPE, WDR4, NDUFV3, SPO11, WASL, HERC5, PPP1R10, APOO, AIG1, GOLT1A, BCDIN3D, EPHX1, OR5K2, SLC25A31, ST3GAL3, IFT52, SELENOW, PRUNE2, GFPT2,
SRSF2, SEC31A, THAP9, COL23A1, NASP, EMD, MFAP3L, CTSL, ART3, MEX3D, SFR1, HMGXB4, ZDHHC7, MCUB, GOLGA8R, GOLGA8O, FGR, DDX28, ADGRG2, SLC35D1, RILPL1, KLK13, CASKIN1, DHRS12, TFCP2,
AFG3L2, TATDN1, SEC61G, FAM117A, CDC42, GGA3, SREBF2, PBK, UXT, ARL6IP1, LAMA5, SERGEF, CPTP, INTS11, P4HA3, GPX3, GOLGA8K, TRMO, CFL2, BUB1B-PAK6, MSANTD4, ZMAT5, ZNF281, PPIL4, GIMAP1,
GIMAP1-GIMAP5, DLL1, PHKG1, CCDC78, YAP1, MCHR1, GNG13, LRRC72, SCAF4, TAS2R5, SPC24, TGM1, USP5, SESN2, AP4B1, NUDCD2, ZNF513, AGPAT3, LUZP4, GSKIP, ATG2B, ENKD1, DMAP1, NLRC3, G6PC1,
FNDC10, HOMER2, SOX7, RLN3, SH3BP2, AKR7L, TEC, CDK11A, TRIM49, LRRC73, TBC1D8B, EIF4G2, NIT2, ATP8B3, OTULINL, SLC20A2, NUP98, PGAP2, SKIL, RGS11, TAF2, ZNF860, ITGA4, GNL1, MIS12,
PIGH, FAM246A, NDUFA10, TMEM33, NPTX2, HID1, CELSR1, HSD17B12, ZMYND12, PPCS, JADE2, EPB42, ZNF124, GSC, ABCD2, C1QL2, EPHA6, LIN9, ZNF700, SRRD, PTGER2, ANKMY2, POLR2I, TTC9C, HNRNPUL2,
NSF, ARPIN-AP3S2, DOCK10, MERTK, TAMM41, TAAR2, DRD4, CNTN4, MRPS27, LMX1A, TMED1, ZNF275, ZNF423, SOS1, MCMDC2, LSM8, TMX1, RABGEF1, PAFAH1B2, GARIN5B, RAB3D, RIC1, BIRC6, SULT4A1, MORC4,
TPRG1L, SEPSECS, NRG1, SIX3, ABTB1, ZNF114, ATP6V1E1, PRR5, KNOP1, CDKN2B, RAI1, NR4A3, AKT3, MED10, GMCL2, TP53INP1, LZTFL1, FBLN5, PPP1R14A, CCDC180, EHD1, HEBP1, DAGLB, SLC9A3, NPEPL1,
MICB, TTC21A, PSG2, SMIM15, LY75-CD302, NUP107, LINGO1, CLUH, HOOK3, LY6G6F-LY6G6D, CSRP1, PANK2, HRNR, ZNF667, DVL2, AQP10, DDIT3, COMTD1, SNX15, CDC23, UPK2, TKFC, EIF2A, OAZ2, MYMK,
REC8, RNF113A, DIP2B, SSX4B, SYVN1, LIX1L, FAM209B, ATP8B1, FYTTD1, DMAC2, CLIC4, CMSS1, MRPL17, CHN1, SYCP2, KLHL21, PHF13, HAS3, TANC2, ARPC1B, ENPP1, ZNF358, DPP7, SEM1, EPB41L2,
FAM234A, SLC15A4, ADNP, TRAF7, ALG11, SCAMP3, PARP10, H3-7, CLDN5, AKAP10, PPP2R3C, HSD17B6, ADGRA3, HBEGF, CLIC3, RAB11FIP4, TTC7A, TRAFD1, SERPINA2, CDK15, ZCCHC7, PTGR2, ZAP70, ANKRD63, DUSP3,
ETAA1, TSGA13, CZIB, RSAD1, CORO7-PAM16, DNAJA3, ZNF48, OAF, ENDOU, RPP25L, ALDH5A1, GPLD1, MATN1, EXOSC8, LOXHD1, BRD10, IFNGR2, VPS13D, ANKRD18B, LNPK, CYP17A1, KCTD11, DCANP1, PCP2, NOP56,
SPTY2D1, CREB3L4, ROPN1L, SSX2, SSX3, SACM1L, DAGLA, SPDYE8, EDEM2, ARC, ITFG2, SSBP2, TSPAN14, FFAR4, PLTP, GNPTAB, KLHDC7B, MAFG, ZFHX2, THTPA, TANK, TNIP2, UGGT1, LRRC17, NAP1L5,
TUBB8, PDZD2, PI4K2A, ZBTB43, IL6R, NR1H2, BUD13, ATP6V0D1, PPP3CB, RAD21, BCLAF1, CHMP1B, UMOD, ENPP7, RPS27, NCBP1, TSTD2, EBF4, STX8, CFAP52, LRRC3C, SERPINB9, TBC1D22A, PTDSS1, MSI1,
VARS1, AK9, SMCHD1, IFNL4, ITPKC, BBS2, GDF6, PTPRJ, OTULIN, KRABD4, ZNF202, TBX20, ASCC1, MAB21L2, MANBA, UBA2, WRAP53, PPP1R14B, EDA2R, SLC25A43, ABR, SPAG9, FOXR1, FAM110C, GNB4,
CRYGN, NFX1, FKBP9, BIN3, SPPL2A, CRISPLD1, AQP4, GOLGA8S, PIGF, R3HDM1, ZRANB3, MUC17, MTMR10, NFKBIA, POMT1, CNNM2, UBQLN4, PRAP1, RSRC2, SEMA5A, TSTD1, SIRT2, FAM120B, STARD7, ENO1,
DUSP5, FOCAD, MAL2, SSH1, DYNLT3, ADSL, BTN3A3, ZNF765, HNRNPCL4, IGFBP5, TSPAN32, GPR35, NUP50, KLF2, EDAR, HDHD5, LHX3, PBRM1, ARHGEF15, CISD1, SYPL1, TRIM3, OLIG1, GPS2, CSF2RB,
PFKFB1, MOB3A, GALNT1, EIF4E, FADS6, ZNF347, DDHD1, SIX5, KCNJ12, LTC4S, SOX14, DPAGT1, MARCHF3, ARGLU1, HTR2A, ANGPTL2, ZNF670, STMP1, ARFGAP3, POGK, SLC5A9, RHOB, PHAF1, LSG1, MAP2K3
